Choroideremia
Danio rerio, Alliance of Genome Resources disease annotations

An X chromosome-linked abnormality characterized by atrophy of the choroid and degeneration of the retinal pigment epithelium causing night blindness.

Identifier: DOID:9821
Synonyms: CHM; choroideremias; progressive choroidal atrophy; progressive tapetochoroidal dystrophies; progressive tapetochoroidal dystrophy; TCD
Parent terms: is a X-linked monogenic disease; is a choroid disease; is a retinal degeneration; is a Hereditary Eye Diseases
Evidence codes: IEA electronic annotation; TAS traceable author statement

Associated genes (1):
- chm (CHM Rab escort protein): implicated, TAS (ru848) PMID:33755601; TAS (ru848) PMID:39765914; TAS (ru848) PMID:37759997; 5 more | implicated via orthology, IEA based on CHM (Hsa), Chm (Mmu)
